Set: sphingoid metabolic process
Species: Homo sapiens
Database: Harmonizome dataset GO Biological Process Annotations 2025
Description: The chemical reactions and pathways involving sphingoids, any of a class of compounds comprising sphinganine and its homologues and stereoisomers, and derivatives of these compounds. (Gene Ontology, GO_0046519)
Link: http://amigo.geneontology.org/amigo/term/GO:0046519
Set type: biological process
Association: gene-biological process associations from curated gene annotations
Measurement: association by literature curation

Genes (12):
NAAA, ASAH2, KDSR, PLPP3, SGPP2, DEGS2, SPHK2, PLPP1, PLPP2, SPTLC3, SGPP1, SPHK1
